abnormal nervous system regeneration
Mus musculus (genes given as human orthologs), Harmonizome dataset MPO Gene-Phenotype Associations

changes in the ability or inability of healthy nervous system tissue to regenerate following injury or disease (Mammalian Phenotype Ontology, MP_0004858)

Link: http://www.informatics.jax.org/searches/Phat.cgi?id=MP:0004858
Set type: phenotype
Association: gene-phenotype associations from phenotyping studies of knockout mice
Measurement: association by various assays depending on phenotype

Genes (19):
- AVIL (advillin)
- C3 (complement C3)
- CD36 (CD36 molecule (CD36 blood group))
- FOLH1 (folate hydrolase 1)
- GAL (galanin and GMAP prepropeptide)
- LARGE1 (LARGE xylosyl- and glucuronyltransferase 1)
- NGFR (nerve growth factor receptor)
- NOS1 (nitric oxide synthase 1)
- NOS2 (nitric oxide synthase 2)
- NTRK2 (neurotrophic receptor tyrosine kinase 2)
- PTPRF (protein tyrosine phosphatase receptor type F)
- PTPRS (protein tyrosine phosphatase receptor type S)
- RTN4 (reticulon 4)
- RTN4R (reticulon 4 receptor)
- SCYL1 (SCY1 like pseudokinase 1)
- SERPINE2 (serpin family E member 2)
- ST8SIA1 (ST8 alpha-N-acetyl-neuraminide alpha-2,8-sialyltransferase 1)
- TNFRSF1A (TNF receptor superfamily member 1A)
- TNFRSF1B (TNF receptor superfamily member 1B)
